microRNA set: GO0048407 platelet derived growth factor binding
Species: Mus musculus
Database: miEAA, miRWalk GO mature

microRNAs (15):
mmu-let-7b-5p, mmu-miR-124-3p, mmu-miR-149-5p, mmu-miR-150-5p, mmu-miR-15a-5p, mmu-miR-181a-5p, mmu-miR-219a-5p, mmu-miR-223-3p, mmu-miR-24-3p, mmu-miR-29a-3p, mmu-miR-29b-3p, mmu-miR-31-5p, mmu-miR-340-5p, mmu-miR-362-5p, mmu-miR-9-5p
